microRNA set: GO0031225 anchored to membrane
Species: Mus musculus
Database: miEAA, miRWalk GO mature

microRNAs (26):
mmu-let-7b-5p, mmu-miR-122-5p, mmu-miR-124-3p, mmu-miR-136-5p, mmu-miR-149-5p, mmu-miR-15a-5p, mmu-miR-17-5p, mmu-miR-181a-5p, mmu-miR-190a-5p, mmu-miR-210-3p, mmu-miR-21a-5p, mmu-miR-223-3p, mmu-miR-24-3p, mmu-miR-26a-5p, mmu-miR-301b-3p, mmu-miR-30e-5p, mmu-miR-324-3p, mmu-miR-340-5p, mmu-miR-34b-5p, mmu-miR-362-5p, mmu-miR-425-5p, mmu-miR-467b-5p, mmu-miR-541-5p, mmu-miR-758-3p, mmu-miR-7b-5p,
mmu-miR-9-5p
